hydrogen sulfide biosynthetic process
Homo sapiens, Gene Ontology annotations

The chemical reactions and pathways resulting in the formation of hydrogen sulfide, H2S.

Identifier: GO:0070814
Synonyms: hydrogen sulfide anabolism; hydrogen sulfide biosynthesis; hydrogen sulfide formation; hydrogen sulfide synthesis; hydrogen sulphide biosynthesis; hydrogen sulphide biosynthetic process
Parent terms: is a sulfur compound biosynthetic process; is a hydrogen sulfide metabolic process
Aspect: biological process
Evidence codes: IDA direct assay; IEA electronic annotation; ISS sequence or structural similarity; TAS traceable author statement

Genes annotated directly (3):
- CTH (cystathionine gamma-lyase): involved in, IDA PMID:19019829; TAS PMID:19428278
- MPST (mercaptopyruvate sulfurtransferase): involved in, ISS; IEA
- CBS (cystathionine beta-synthase): involved in, IDA PMID:15520012; IDA PMID:24416422; ISS; IEA
